# TIOSPIRONE

Organism: Homo sapiens
Source: DSigDB
Evidence: Therapeutic Target Database

Inhibitor (5):
ADRA1B, ADRA1D, ADRA1A, HTR2A, HTR1A
